# pituitary gland tumor cell

Organism: Mus musculus
Source: TISSUES (Jensen lab), knowledge channel; confidence from 1 to 5
Aspect: BrendaTissueOBO

A benign tumor of the pituitary, the master gland that controls other glands and influences numerous body functions including growth. Although the tumor itself is not cancerous, it may affect pituitary function, and therefore may need to be removed.

Genes annotated directly (1):
- Zfp148 (zinc finger protein 148): confidence 4, UniProtKB-RC

Identifier: BTO:0001076
